alcohol use disorder
Mus musculus, Rat Genome Database disease ontology annotations

A substance abuse that involves the recurring use of alcoholic beverages despite negative consequences.

Identifier: DOID:1574
Synonyms: alcohol abuse; chronic alcoholic intoxication; ethanol abuse
Parent terms: is a substance abuse; is a Alcohol-Related Disorders
Evidence codes: HDA high-throughput direct assay; IDA direct assay; IEA electronic annotation; IEP expression pattern; IMP mutant phenotype; ISO sequence orthology

Genes annotated directly (187):
- Abca1: ISO PMID:30618609
- Acads: susceptibility, ISO PMID:20554694
- Actg2: treatment, ISO PMID:28320086
- Adh1: ISO from CTD PMID:16404797
- Adh5: ISO PMID:8462548
- Ager (advanced glycosylation end product-specific receptor): ISO PMID:23867237 | onset, ISO PMID:23867237 | treatment, ISO PMID:32664441; ISO PMID:33716687
- Aif1: ISO PMID:32057593
- Aldh2: ISO PMID:10780266; ISO from CTD PMID:16404797
- Ankk1: ISO PMID:32889058 | severity, ISO PMID:21936764
- Apc2: ISO PMID:31239533
- App: ISO PMID:21345314; ISO PMID:36187787
- Arc: IDA PMID:30016666
- Avp: ISO PMID:11709626; ISO PMID:21575018
- Bace1: ISO PMID:21345314
- Bdnf: IEP PMID:19100286; IEP PMID:32330588; ISO PMID:15307153; 2 more | treatment, ISO PMID:33919862
- Calb1: ISO PMID:30277635
- Camk2a: IEP PMID:28714806 | sexual dimorphism, IEP PMID:32937997
- Camk2n1: IEP PMID:28714806
- Camk4: ISO PMID:11181917
- Cartpt: susceptibility, ISO PMID:20362026
- Casp3: treatment, ISO PMID:30926569
- Casp8: treatment, ISO PMID:30926569
- Casp9 (caspase 9): treatment, ISO PMID:30926569
- Cast (calpastatin): ISO PMID:28800153
- Cat: ISO PMID:21713042; ISO PMID:25541261; ISO PMID:7195942 | treatment, ISO PMID:22596042; ISO PMID:27367870
- Cckar: ISO from CTD PMID:9922984
- Cdk20: ISO from CTD PMID:18438686
- Chrm5: ISO PMID:33942300
- Chrna3: ISO from CTD PMID:18414406
- Chrna5: ISO from CTD PMID:18414406
- Chrna6: severity, ISO PMID:19698703
- Clock: susceptibility, ISO PMID:20554694
- Cnr1: sexual dimorphism, ISO PMID:27894930
- Cnr2: ISO PMID:32057593
- Comt: ISO from CTD PMID:10395222; ISO PMID:32889058 | disease progression, ISO PMID:10395222
- Creb1: ISO PMID:22269225; ISO PMID:29991681 | sexual dimorphism, ISO PMID:31262967
- Crebbp: ISO PMID:29991681
- Crh: ISO PMID:16396741; ISO PMID:20060104
- Crhbp: ISO PMID:18974851; ISO PMID:21039637; ISO PMID:21810631; 3 more | sexual dimorphism, IEP PMID:35645747 | susceptibility, ISO PMID:27845775
- Crhr1: IMP PMID:11988580; ISO PMID:21810631 | sexual dimorphism, IEP PMID:35645747
- Crhr2: sexual dimorphism, IEP PMID:35645747
- Cyp27b1: ISO PMID:27795667
- Cyp2e1: IMP PMID:29404485; ISO from CTD PMID:20843640; ISO PMID:23819932; 1 more
- Cyp46a1: ISO PMID:30618609
- Dagla: ISO PMID:32057593
- Daglb: ISO PMID:32057593
- Dbh: ISO PMID:16252068
- Dbi (diazepam binding inhibitor): IEP PMID:9526063
- Dcx: ISO PMID:30277635
- Dlg4: IEP PMID:30016666
- Drd2: IEA from GAD PMID:15118671
- Drd4: susceptibility, ISO PMID:26307243 | treatment, ISO PMID:25640830
- Ep300: ISO PMID:29991681
- Ercc1: ISO PMID:23095216
- Faah: ISO PMID:32057593 | treatment, ISO PMID:29071769
- Fdft1: ISO PMID:30618609
- Fdps: ISO PMID:30618609
- Fgf2: ISO PMID:28821667; ISO PMID:31375540
- Fmr1: ISO PMID:34453331
- Fos: IEP PMID:11164784; ISO PMID:14741756 | treatment, ISO PMID:29210146
- Fosb: IEP PMID:27380261; IEP PMID:9835277 | treatment, ISO PMID:22792289
- Fshb: ISO from CTD PMID:8590623
- Gabbr1: ISO from CTD PMID:22253714
- Gabbr2: susceptibility, ISO PMID:28118741
- Gabra2: ISO from CTD PMID:22253714 | susceptibility, ISO PMID:15024690
- Gabrb3: susceptibility, ISO PMID:9858031
- Gabrg2: ISO from CTD PMID:22253714
- Gal: ISO PMID:12818715; ISO PMID:17250616; ISO PMID:25241055 | treatment, ISO PMID:29210146
- Gata4: ISO from CTD PMID:20585342
- Gdnf: ISO PMID:25623403; ISO PMID:28559549; ISO PMID:31710958 | treatment, ISO PMID:22238721
- Gfap: ISO PMID:32057593
- Ggt1: ISO from CTD PMID:12747453
- Ghsr: ISO from CTD PMID:23977009
- Gja1: IEP PMID:28714806
- Gphn (gephyrin): ISO from CTD PMID:22253714
- Gria1: IEP PMID:21041654; IEP PMID:28585190; ISO PMID:12036520; 2 more
- Gria2: ISO PMID:12036520; ISO PMID:30481568
- Grin1: ISO PMID:14573320
- Grin2a: ISO PMID:16396741
- Grin2b: ISO PMID:14573320; ISO PMID:16911840 | treatment, ISO PMID:32664441
- Grm5: ISO PMID:29317611 | ameliorates, ISO PMID:32767063 | treatment, ISO PMID:32664441
- Gstp1: ISO PMID:31886888
- Hcrt: ISO PMID:25241055
- Hdac2: ISO PMID:23485013
- Hmgb1: ISO PMID:23867237 | onset, ISO PMID:23867237 | treatment, ISO PMID:32664441
- Htr1a: treatment, ISO PMID:9631953
- Htr1b: onset, ISO PMID:30774345 | sexual dimorphism, ISO PMID:28923721
- Htr2a: ISO PMID:20501057; ISO PMID:9347073; ISO PMID:9347075 | treatment, ISO PMID:9631953
- Htr2c: treatment, ISO PMID:24041931
- Htr3a: HDA PMID:22834954
- Htr3b: susceptibility, ISO PMID:20838391
- Htr7: ISO PMID:21184583
- Igf2: ISO PMID:30277635
- Il10: ISO PMID:22269225
- Il1b: treatment, ISO PMID:29685140; ISO PMID:31840601
- Il6: ISO PMID:26208141 | treatment, ISO PMID:28320086; ISO PMID:29685140; ISO PMID:30926569; 2 more
- Kcnj6: ISO PMID:21307845
- Kcnn2: ISO PMID:30481568
- Lhb: ISO from CTD PMID:8590623
- Lrp1: ISO PMID:36187787
- Maoa: susceptibility, ISO PMID:15900229
- Mapk1: ISO PMID:31262967
- Mapk14: IDA PMID:31262967
- Mapk3: ISO PMID:31262967
- Mapk8 (mitogen-activated protein kinase 8): ISO PMID:31262967
- Mb: ISO PMID:3766421
- Mc4r: treatment, ISO PMID:31840601
- Mcm5: ISO PMID:23095216
- Mgll (monoglyceride lipase): ISO PMID:32057593
- Mir146: sexual dimorphism, IEP PMID:32937997
- Mir191: onset, ISO PMID:32135570
- Mir195a (microRNA 195a): onset, ISO PMID:32135570
- Mir206: onset, ISO PMID:32135570
- Mir21a: sexual dimorphism, IEP PMID:32937997
- Mir30a: onset, ISO PMID:32135570
- Mki67: ISO PMID:30277635
- Mmp2 (matrix metallopeptidase 2): ISO PMID:24966898
- Mmp9: ISO PMID:24966898
- Napepld: ISO PMID:32057593
- Ncam1: ISO PMID:30277635 | sexual dimorphism, ISO PMID:27894930 | treatment, ISO PMID:16207289
- Ncstn: ISO PMID:21345314
- Ngf: IEP PMID:19100286; ISO PMID:15307153; ISO PMID:25623403
- Npy: ISO PMID:12215082; ISO PMID:15749341; ISO from CTD PMID:17572454
- Npy1r (neuropeptide Y receptor Y1): ISO PMID:32057593
- Npy2r: ISO from CTD PMID:18828811; ISO PMID:21145691; ISO PMID:32057593 | treatment, ISO PMID:12377370
- Npy5r: ISO PMID:32057593
- Nr3c1: ISO PMID:11961084; ISO PMID:21143252 | sexual dimorphism, IEP PMID:35645747 | treatment, ISO PMID:31756338; ISO PMID:33920737
- Nr3c2: ISO PMID:33007359 | sexual dimorphism, ISO PMID:30171933 | treatment, ISO PMID:29437012
- Nrg1 (neuregulin 1): sexual dimorphism, ISO PMID:27353026
- Ntf3: ISO PMID:15307153; ISO PMID:30277635
- Ntrk2: IDA PMID:30016666; ISO PMID:32206827; ISO PMID:8840027 | treatment, ISO PMID:33919862
- Oprd1: ISO PMID:24533225; ISO PMID:28511993; ISO PMID:7501658
- Oprk1 (opioid receptor, kappa 1): ISO PMID:28511993 | severity, ISO PMID:31004399 | susceptibility, ISO PMID:37177778
- Oprl1: ISO PMID:11814626
- Oprm1: ISO from CTD PMID:12815747; ISO PMID:21039637 | treatment, ISO PMID:32772383
- Oxt: disease progression, ISO PMID:28787642
- Oxtr: ISO PMID:35146961 | sexual dimorphism, ISO PMID:27716573
- Pde4b: ISO from CTD PMID:18438686
- Pdyn: ISO PMID:1589146; ISO PMID:17250616; ISO from CTD PMID:17559549; 1 more | susceptibility, ISO PMID:18923396
- Penk: ISO PMID:17250616; ISO PMID:22703995; ISO PMID:25241055
- Per1: ISO PMID:15009656
- Per2: ISO PMID:15009656
- Per3 (period circadian clock 3): ISO PMID:15009656
- Pnoc: ISO PMID:11814626 | treatment, ISO PMID:18367152
- Pomc: IEP PMID:31339663; IEP PMID:7925590; ISO PMID:15009656; 3 more | sexual dimorphism, ISO PMID:19912941
- Ppara (peroxisome proliferator activated receptor alpha): ISO PMID:32057593
- Rbfox1: sexual dimorphism, ISO PMID:33329073
- Rest: ISO PMID:37402853
- Rpl18a: ISO PMID:11244494
- Sell: ISO PMID:7573774
- Shbg: ISO from CTD PMID:8590623
- Slc1a2: treatment, ISO PMID:32664441
- Slc6a3: ISO from CTD PMID:27219321
- Slc6a4 (solute carrier family 6 (neurotransmitter transporter, serotonin), member 4): ISO from CTD PMID:15520362 | susceptibility, ISO PMID:20838391
- Snca: ISO from CTD PMID:18055133
- Sod1: ISO PMID:25541261
- Sox2: ISO PMID:30277635
- Spi1: ISO PMID:16272341 | treatment, ISO PMID:21447000
- Spn: IDA PMID:30016666
- Srebf2: ISO PMID:30618609
- St3gal2: ISO PMID:9113274
- St6gal1: severity, ISO PMID:17697868
- St6galnac2: ISO PMID:9113274
- Stat3: sexual dimorphism, IEP PMID:32937997
- Syp: sexual dimorphism, ISO PMID:27894930
- Tacr1: ISO from CTD PMID:19204064
- Tacr3 (tachykinin receptor 3): ISO from CTD PMID:18422838
- Tas2r118: ISO from CTD PMID:16385453
- Tas2r138: ISO from CTD PMID:17250611
- Tbx19: ISO from CTD PMID:18438686
- Tgfb1: treatment, ISO PMID:28320086
- Timeless: susceptibility, ISO PMID:20554694
- Tlr2: ISO PMID:26208141; ISO PMID:27256567; ISO PMID:30756376; 2 more
- Tlr3 (toll-like receptor 3): ISO PMID:34415075
- Tlr4: ISO PMID:21276439; ISO PMID:23867237; ISO PMID:26208141; 3 more | onset, ISO PMID:23867237
- Tlr5: ISO PMID:34415075
- Tlr6: ISO PMID:34415075
- Tlr7: ISO PMID:34415075
- Tlr8: ISO PMID:34415075
- Tlr9: ISO PMID:34415075
- Tnf: treatment, ISO PMID:29685140; ISO PMID:30926569; ISO PMID:31840601; 1 more
- Tph1: ISO PMID:15654285
- Tph2: IEP PMID:26747301; IEP PMID:32330588; ISO PMID:24491795; 2 more
- Traf6: sexual dimorphism, IEP PMID:32937997
- Trf (transferrin): ISO from CTD PMID:11000917
- Vip: susceptibility, ISO PMID:20554694
- Vwf: ISO PMID:22394347

Shown not to apply (6):
- Crhbp : no association, ISO PMID:21039637
- Dbh : no association, ISO PMID:16133787
- Htr1b : no association, ISO PMID:11496363
- Oprk1 : no association, ISO PMID:37177778
- Oprm1 : no association, ISO PMID:26042510; ISO PMID:9399694
- Pdyn : no association, ISO PMID:36099111; ISO PMID:37177778
